Relations of Homo sapiens HIC2 in curated interaction databases, through Pathway Commons

HIC2 interacts with APEX1 (BioGRID) [PMID 28986522]; APP (BioGRID) [PMID 21832049]; BARD1 (BioGRID) [PMID 22990118]; BRD1 (BioGRID) [PMID 31753913]; BRD4 (BioGRID) [PMID 31239290]; BRPF3 (BioGRID) [PMID 31753913]; CALU (IntAct/BioGRID) [PMID 28514442, 33961781]; CCNT1 (HPRD) [PMID 12944466]; CDC5L (IntAct) [PMID 20467437]; CEP70 (IntAct/BioGRID) [PMID 32296183]; CIC (BioGRID) [PMID 29844126]; CRBN (BioGRID) [PMID 30385546]; CTBP1 (IntAct/BioGRID) [PMID 26186194, 28514442, 33961781, 35271311]; CTBP2 (BioGRID) [PMID 30585266, 35271311]; CUL3 (BioGRID) [PMID 35563538]; CUL4A (BioGRID) [PMID 30945288]; DDRGK1 (BioGRID) [PMID 32807901]; E4F1 (IntAct/BioGRID) [PMID 28514442, 33961781]; EGLN3 (BioGRID) [PMID 26972000]; EHMT2 (IntAct/BioGRID) [PMID 32296183]; EP300 (BioGRID) [PMID 33742100]; FBLN5 (BioGRID) [PMID 33961781]; FEV (IntAct/BioGRID) [PMID 35140242]; FOXA3 (IntAct/BioGRID) [PMID 25609649]; FOXB1 (IntAct/BioGRID) [PMID 25609649].
HIC2 interacts with FOXJ2 (IntAct/BioGRID) [PMID 25609649]; FOXQ1 (IntAct/BioGRID) [PMID 25609649]; HIC1 (IntAct/BioGRID) [PMID 11554746]; HORMAD2 (BioGRID) [PMID 33961781]; JUN (IntAct) [PMID 25609649]; KLF15 (IntAct/BioGRID) [PMID 35140242]; KLF8 (IntAct/BioGRID) [PMID 35140242]; LIG4 (BioGRID) [PMID 22990118]; LZTS2 (IntAct/BioGRID) [PMID 28514442, 33961781]; MCF2L2 (IntAct/BioGRID) [PMID 28514442, 33961781]; MFHAS1 (IntAct/BioGRID) [PMID 29513927]; MIF (BioGRID) [PMID 35271311]; NUDCD1 (IntAct) [PMID 29021621]; PDK2 (IntAct/HPRD) [PMID 16169070]; PNMA2 (BioGRID) [PMID 33961781]; PRICKLE3 (IntAct/BioGRID) [PMID 28514442, 33961781]; RNF123 (BioGRID) [PMID 29676528]; RUNX1 (BioGRID) [PMID 28533407]; S100B (BioGRID) [PMID 33961781]; TBCCD1 (IntAct/BioGRID) [PMID 28514442, 33961781]; TEX19 (BioGRID) [PMID 33961781]; TMED9 (BioGRID) [PMID 33961781]; UFL1 (BioGRID) [PMID 32807901]; VIRMA (BioGRID) [PMID 29507755]; VWA5A (IntAct/BioGRID) [PMID 28514442, 33961781].
HIC2 interacts with YY1AP1 (IntAct/BioGRID) [PMID 28514442, 33961781]; ZBTB8A (IntAct/BioGRID) [PMID 32296183]; ZNF169 (IntAct/BioGRID) [PMID 28514442, 33961781]; ZNF460 (BioGRID) [PMID 33961781].